# r8 part of basomedial reticular formation

Organism: Mus musculus (genes given as human orthologs)
Source: Harmonizome dataset Allen Brain Atlas Adult Mouse Brain Tissue Gene Expression Profiles
Set type: tissue
Association: gene-tissue associations by differential expression of gene across tissues
Measurement: gene expression by in situ hybridization

High expression (893):
DNAJA1, EDEM1, GTF3A, SMAP2, UBE3C, PMEL, PSMA7, GALNT12, GGCT, DDX42, PPIA, SLC34A1, SNX22, POU2F3, C8orf74, SLC35H1, SGSM3, RCL1, DSTN, TEKT4, SLC25A11, MED19, GBE1, HEATR5A, ATP6V0B,
ST8SIA4, OR51D1, CPSF2, SYCP3, UBQLN1, SPRYD3, FMN1, HARS2, PRORP, MOCS2, BTD, SUPT4H1, GIMAP8, VSX2, POLR2B, ATP5PB, CNOT1, IL12RB1, CCDC34, PPM1A, AURKA, PLXNA3, FAM209B, SPATA7, LAMTOR2,
FGF1, SHOX2, SAXO1, APLP1, PURG, UTP3, MTAP, TWNK, STRAP, UBE2N, TTC1, ATP6V1B2, RAB11FIP5, WDR72, LOC100129924, SHE, HSPA9, TAFA5, MTREX, SCRN3, FAM170B, YPEL5, KLHL15, SACK1E, IFT22,
DET1, ABTB2, ANAPC2, NDUFA9, MC3R, HSPB1, CASP8AP2, UGCG, POU4F3, CARMIL2, PFKM, CRIPT, NRBP1, MC4R, STX17, FGF13, TRAPPC8, APCS, NCS1, IRGM, RBBP5, C1orf74, DCAF8, PHB2, PCYT1B,
NUDT22, NPLOC4, GPRIN2, PRPF18, BLTP3A, PRDM2, TMEM169, MARS1, TLN1, RNF222, PHF20, PDSS2, SLC25A5, YWHAE, NCDN, KCNK9, WDR70, RASGRP3, PRDM10, CATSPER2, MAPK9, USP50, DYNC1LI2, GPHB5, TMC3,
TMEM60, EXOG, TRAF4, RAX, SNX6, MFAP4, MSH6, RTL5, HGS, NDUFAF2, NPVF, CHP1, SIRT2, PAQR8, CCNH, VSNL1, SEPTIN4, PM20D2, MTR, ATP2A2, PNP, ANKRD28, MRPL33, FOLR2, PRSS38,
ABCC2, FBXO27, ATP6AP1, CBX8, PCSK4, LIN52, ABCC5, CD80, TEDC2, C17orf75, DHRS13, ABHD10, DPYSL4, KLHDC10, CCDC97, PKD1L2, FBXO17, TTBK2, IHO1, FIG4, EIF3J, TUBB1, LILRB4, SCARB1, ZNF513,
PREB, NUS1, NDRG3, MGAT4B, MOK, RTL8B, KIF1A, PRKD2, EIF1AY, C16orf78, YARS1, MLLT11, DPT, CCDC81, ADIPOR2, COA3, MRPL46, BCL2L1, GPR183, MAST4, AGPAT3, SELENOI, ATP8A2, PPIL4, GPATCH2L,
DNAJB7, SH3BP5L, PTK7, IRF5, FDPS, GPR37, TLE5, TMED5, PTAFR, THTPA, SLC23A3, DOK1, TAS2R38, SFN, NOX1, PDCD6, PATL2, BIVM, PXK, GUK1, POP7, LAMP1, EIF2S2, EIF4EBP3, BPIFA3,
ATP5F1A, SLC12A4, BDKRB2, JKAMP, ITGAE, COG6, ELOVL1, DDR1, PNPLA7, ITGA11, MTCH1, S100A10, EPC1, KCNJ12, NOC3L, GTF3C6, SPOCK2, C6orf15, CCDC61, PADI2, PRODH2, ERMP1, SPOPL, DTD1, TBKBP1,
PEX11B, WASHC1, SNX32, SEMA4F, PDLIM2, GTF3C4, MBP, PPIP5K2, VRTN, TMF1, ATMIN, PPP2R3C, TRPM1, CENPK, FGGY, DCST1, NME5, SELENOV, SDHD, SPRR1A, KCP, TLK2, VPS35L, MAG, SAMD15,
PSPN, ATP5IF1, EPS15, HAX1, TCF19, MROH1, REG3G, UCHL1, RPL28, PDK3, LAX1, SPN, TIMM22, FECH, KANSL2, IL10RA, ELP3, NLRP9, PSMB6, HMX1, PSENEN, UBR4, ANKRD35, FXR1, ANGPTL1,
PCDHGB1, NDUFB2, GP9, MAP6, UBQLN3, OLIG3, FAM124B, CPAP, SMS, EPPIN-WFDC6, AWAT1, INPP5F, NSUN6, MTMR3, KCNE3, PAM16, GTF3C5, PUDP, PIP4P2, FCGBP, CCKAR, FBXL17, ASB1, DLGAP3, AVL9,
OR2C1, HMBOX1, KCNG1, B3GALT1, SLC29A2, MPI, REM1, SLCO3A1, RGN, OCIAD1, TRPV1, ANKRD55, ETFRF1, PTPN18, PIAS4, LGALS1, ZBTB6, TMEM192, POU4F1, CLPTM1L, CSTB, RUNX1, TAS2R4, NACA, FKBP7,
FOXO4, UBE2O, HAPLN2, TSSC4, POLR3A, CD84, ZNF408, TRAK1, TLE6, GREB1L, CDKAL1, KERA, MCM9, RAP2C, NAT2, STAC, TIGD4, FSIP1, DCDC1, OR13A1, MMAA, AXIN1, GJD2, SNAPC1, THOC5,
RRP15, PLEKHB2, PLCL1, LY6G6D, SAMSN1, COX6A1, DNAJC5B, ZP2, ARMC10, CDC50B, TSSK2, GATAD1, GUCY1A2, TMUB2, LIN9, FBXO28, STARD4, DSG2, FAM170A, PARVB, FJX1, AGTPBP1, TMCO1, LIPM, RANBP1,
TMTC2, LRRC49, GPR137, CCNDBP1, RAB9A, OR4M1, H3C8, SNAP29, GFER, PLK1, EPHB4, SNCG, ELAC2, LRRC72, TMEM63A, SPMAP2L, ALX1, FRS3, FBXO44, SLC7A10, IL6R, VPS13C, TRAF7, USP5, UTP15,
H1-8, TRAPPC2, SRFBP1, C12orf43, BIN1, GHR, BARX2, EIF3K, XK, IFNGR1, PNRC1, SLU7, PTPRT, CHM, KISS1, ESS2, SEZ6L2, LRP11, RIPOR3, RAB2A, LRRC8A, TTC34, SPOUT1, PPIL1, B4GALNT2,
ELF4, SACM1L, RIMS4, DAPL1, SCAP, AMPH, EDIL3, MBTPS2, OASL, GAB1, HS1BP3, FUT4, NOD2, NHS, TUBGCP6, WBP2NL, SNURF, ADCYAP1R1, DHRS1, NUDT12, GLRB, CEP164, MS4A6A, LINGO4, SULT4A1,
NDUFAF1, AKT1S1, CCR6, MAEA, NKAIN3, CAMK2G, GPHA2, ZNF341, SH3RF3, PGAM1, FRMD4B, TRMT10A, HGH1, STK32A, CRABP2, HSPA12B, ATP6AP2, GAS2L1, BIN3, LRRIQ4, RIC3, AGO2, ANLN, SPAST, TRAF5,
LDAH, ACSL1, ELOC, UBE2C, TTBK1, BNIP3L, DNAJC21, TADA3, STBD1, UFC1, CRTAC1, KCNA6, ARL2, LYPLA1, MYRFL, NDUFB5, AGR2, FBXW8, PPCS, ADCY3, PCNX3, EMILIN3, HILPDA, RDX, PALB2,
KATNB1, MTOR, IER3IP1, CCT8, SRGAP3, LGR5, AKAP6, ENGASE, DNAH2, PNPLA6, TMEM114, SAMD11, CHMP3, SYNGR1, CEP57, VAMP1, CLASP1, OR52L1, KEAP1, TAOK2, AIMP1, ESYT1, SRPRA, SPACA4, CLDN11,
SLC6A9, TSHZ2, KRT40, MANEA, CD164, INSIG1, KRT35, HECTD1, DHX9, HAUS2, NEK9, CDKN2B, EMD, UGT2A3, SLCO2A1, RNF6, LAYN, ZNF235, RAN, KLHL26, METAP1, MAP4K5, ZNF267, ZMYND8, CAPZA1,
RRAS, DPH2, LDLR, MVB12A, BPNT2, RELB, OR4B1, CABP4, MOG, UCP3, IFT70B, TFPI, DNAH11, KIT, GPRC5B, BNIPL, C1QTNF3, ABCA2, RNF115, AIF1, SUPT16H, WARS1, OVCA2, ESD, PJA1,
RNF217, ARL14, ANKRD46, SLC5A1, DAP3, PRSS35, PAPSS2, ABCB8, GNG11, COPB2, METTL26, LYNX1, RIPK2, DNASE1L1, SUPT3H, PSMD13, PRSS42P, USO1, SFRP1, PAX4, TNFRSF21, SUMO1, GPER1, ATP2C2, YIPF7,
RRAGC, PLAA, TAF11, SLC35B2, FAM120B, AICDA, YTHDC2, PRMT7, MYOM3, ADSS2, VNN1, MED31, ZC3H6, NRG3, SYN3, DDX11, RTL8C, KLF7, DDX1, SPMAP2, TEX28, CIDEB, TOR4A, GGT6, TAT,
PRDX4, MINDY1, KGD4, MOCOS, PIEZO1, ATP6V1H, SOAT2, GSR, SERPINA3, IRF9, CCT3, MAPK12, TPI1, PSMB7, MYOM2, MSTO1, DUSP2, KCNA3, GALNT15, SRXN1, TSPAN17, MCCC1, HECTD2, RRM1, VDAC3,
ZC3HAV1L, ERICH6, CMPK2, PDCL3, COPS3, YTHDF1, CERT1, ACSM4, PFN1, NODAL, MARCO, HDHD3, SLC39A9, MICU3, MED8, BMPR1B, ANTKMT, PTGES3, NR2E3, ZNF251, TNK2, XPNPEP2, KRT31, ADAM19, ARHGDIG,
PBX1, ZNF827, M6PR, ELMOD1, CCDC117, HACD1, MDGA1, OR10V1, CUL5, SERAC1, UBA1, MARCHF1, AK8, SLCO6A1, TADA2B, TMC4, LIN7A, ATP6V1E1, PPP1R11, DENND5A, DSE, CHCHD4, LYRM4, SHISAL1, TASL,
EPPIN, WDR81, KIF5B, CIMAP1A, IRF7, ATRAID, APP, P3H1, NLRP3, SLC35B4, TPD52L2, GREM2, PLBD2, GEMIN5, GBA1, TMIGD1, MMACHC, ASPG, SLC20A1, OPTN, MSH3, PSEN1, EIF1B, ENTPD2, MICOS10,
PLEKHS1, TBX21, DAZAP2, SNRPD2, KRT26, MORF4L2, ZNF667, CNTN2, FCF1, SNAP91, MARCHF5, SLC6A15, FGF20, LPAR3, AURKB, ALOX5, POLR1C, AMZ1, FOXI1, IQSEC1, FOXR1, ZNF786, KCNJ14, MMP27, POLDIP2,
APLNR, COL24A1, ZNF771, ATP5MJ, PDE8A, FAM221A, CDC16, CRH, SLC38A4, BCAS3, MED18, LSM14B, GPSM3, RMND5A, FIGNL1, ITPRIP, MYH7, RIC8A, CDC42BPB, ASB2, TLCD3A, OXA1L, LRRC34, PRKD3, TMEM160,
PRELID3A, SLC45A3, EPHA2, SLC38A2, GJB1, RAG2, MYL12B, MISO1, FSHR, KIF3A, KIF13A, TPCN2, PLAC8, MRPS22, C10orf88, BDP1, DOCK9, C10orf62, PAQR7, MAFG, PTDSS1, APOA5, UBFD1, TCFL5, TTLL4,
PARPBP, ERAL1, UBE4B, TMEM128, TNNT2, CCDC47, L3HYPDH, NEK3, C1orf21, PDE6D, ACYP2, SLC12A6, BEND3, KNSTRN, FBXL13, SIGLEC9, UCK1, DFFA, PTPN20, GPX2, CXCL3, FAM174A, COPA, NCOA4, SURF1,
STX7, APBB2, PDCD6IP, NDUFA1, SGCB, SMIM12, ACTA2, PIK3AP1, LIPI, PCMTD1, REEP5, UTP14C, FASTK, BAZ2B, SNRNP35, FMO5, ATP1A4, IFNG, GORASP2, ARHGAP35, PRUNE2, P2RX6, BORCS8, SPINT4, DNER,
KCNJ8, KPNA1, DHX37, SDR39U1, PSMD2, MTCH2, ATP6V1A, DENND3, HOPX, UROD, SPNS3, CYTH2, ZNF622, SYT8, CLN6, PCYT1A, BMPR2, DISP2

Low expression (690):
SESN2, RGS13, NTN1, P2RX1, NAA35, SMAD6, ELL, ZBTB5, UNC13B, NUP107, OR14J1, POGK, HSF5, SMTNL1, AMOTL2, EMSY, ENAM, B2M, LCN2, SLC28A1, MUC6, NCF2, ETV4, AGBL4, ATAD3A,
TPK1, EYA3, FAM133B, TBC1D10A, TRIM60, IFRD1, POFUT3, PRDM16, PAX1, MPLKIP, UACA, NCKAP5, CHRDL1, VOPP1, TAF6L, PTPRZ1, PTK2, ELK4, MAD2L1BP, GATD1, ERRFI1, SEC22A, MAD2L2, FAM161B, KIF15,
FAM20A, CCAR2, THBS1, SLC39A4, AIDA, TIA1, LDLRAD3, WNT3A, SOBP, BICDL2, CHRNA10, SACK1A, TMEM150A, PCED1B, RITA1, RNF141, CHN2, ZBTB39, EMILIN1, ITGAM, GLYCTK, FOXP3, RPL37, EIF2AK1, HACL1,
MBOAT2, SCYL3, ABHD13, TRIL, ANKRD27, LITAF, GLRX2, WBP11, HNRNPLL, KCNK4, MTMR4, VAMP7, DOCK5, POLA2, DUSP29, RBP3, ENPP1, RNF135, SLC30A2, SIX5, SEMA3F, RRS1, GPR151, CBFA2T3, LIPN,
PRKG1, KCND3, CYB561, FGFR4, UBR7, PTPN21, RAP2B, NUP214, MAPK7, CDX1, KDM3A, MSX2, ZC3H12D, LRP5, RBM8A, CEMIP, OSBPL10, ACOT2, OLR1, RAP1B, ADAM12, WDR45B, ACOT1, ZNF445, CACNG3,
SLC25A45, MCL1, ST14, ZMYND10, CHRNA9, PDZD11, DTX4, NCALD, PIK3R2, SERTM1, IL38, PSMD14, CXCR5, DOCK7, GPR156, TRIT1, ZCWPW1, CPA2, OVGP1, CCL25, GTSF1, RAB5C, AMZ2, WNT10A, SUGCT,
ZNF428, SIGLEC1, DCPS, CDNF, TNPO1, SERPINF2, CRY1, NME6, DRD3, MYOG, CHL1, DCHS1, TRIM40, BCLAF1, U2AF2, OOEP, HVCN1, DGKK, PRRT4, PHF1, APOH, ZMYND11, CMKLR1, IQGAP3, PRSS58,
ASRGL1, ST3GAL2, SVEP1, TMEM222, BCAR3, AGBL5, WIPI1, PIGL, OR2T1, CCDC166, BMP1, ATF7IP, TGM1, NIBAN2, CCDC73, FMOD, SIRAL2, TCF4, CHD3, ICAM5, LRRC61, SIX2, TEKT5, THBS4, FAM131A,
RBPMS, IRF2, TSPO2, CHP2, DCTN5, TCAP, SERPINB4, POLR1D, NUP210L, CHD1L, GAPVD1, DNAH1, AOAH, CLEC7A, PDLIM4, EPB41L2, PLEC, C1QTNF4, IP6K3, AGFG1, CAPG, WASF2, VN1R4, GPR3, PLOD2,
CCNB3, FAM81A, WHR1, MRC1, NR0B1, C9orf78, QRFPR, MYNN, UBL7, NFE2, VWA2, C11orf68, MTCL1, WRN, SLC25A23, E2F7, PSORS1C2, CTCF, SNX18, EXD2, LTB4R, RYBP, KLRG2, MRI1, COQ10B,
EFNA1, CTSC, RCN3, ELP6, PER2, DSCC1, UBTD1, RPH3AL, TMEM167B, PPIF, PROKR1, TAF4, SYS1, TNNC1, FAM107A, TENT4B, OSBPL2, LGR6, RHBDD1, MARK3, CPOX, GJC1, TP53I11, FBXO21, ACR,
SPON1, PPDPF, CSF3R, KCNQ4, PGPEP1, CFAP410, GAPT, PODNL1, AEBP2, ETV2, HEG1, PLCG1, VWA1, OXNAD1, KCNK18, GPR149, FAM32A, BANP, RRH, LENEP, ARHGAP9, KALRN, IFNLR1, BCAP29, PPT2,
TMEM174, LYSMD4, AZI2, PLAT, ENG, GRIK2, PALM, IFFO2, HTRA3, CAVIN3, VPS8, CENPE, TWSG1, TUBAL3, CD151, SPIB, SAMD8, BAZ1B, DEPDC1, NEU3, P2RX7, TNRC18, CCDC9, HNRNPU, LIN28A,
TEP1, BFSP2, EHHADH, MVP, ARHGAP29, GNB4, SYNE1, HSD17B4, SLC6A1, RGL2, CTU1, PTPN6, RRP9, PGLS, IRF2BP1, DGKH, SFRP5, CTPS2, KLF14, ARNT, DGAT2, RABIF, LTBP4, TMC8, YIPF5,
DERL1, MICOS13, CALR, RAB8B, C15orf40, RO60, TREM2, TMEM86A, KCTD11, ARHGAP1, CARNMT1, MNT, ASPSCR1, SMOX, EN2, TMIE, SELENOO, FAT4, PARP8, PTPRC, RPS6KB2, ANKRD26, H2BW2, ZBTB34, SLC27A1,
SEC14L4, REG3A, MAFF, SLC60A1, MPRIP, PES1, MACC1, CLPB, NPEPPS, DYNLRB2, ACVRL1, STX3, SBF1, KCTD13, AGXT, MCCC2, ACOT12, SLC2A2, PPP1R18, FLOT1, EDNRB, AGER, CHRND, RAD23B, SLC16A11,
DLG4, CCDC157, GGA1, SIRT7, IFRD2, CYBA, SOX9, RCE1, CSPG4, MEGF10, VPS37D, KIAA1191, FAM13C, TBC1D8, GATA3, SARM1, SNAI2, C3orf70, FBXO4, TEX9, BMPR1A, NUSAP1, SMPDL3B, THOC1, ZWILCH,
MAFB, ESPNL, OIP5, CD6, CCDC158, HPRT1, CYSLTR2, CIRBP, TMEM232, RPL27, FBLN2, WNT5A, EMX2, USP37, FAM167A, WDR83, PNKP, COL18A1, CEBPD, ODAPH, CFAP44, BRIX1, USP30, SPINDOC, MRPL53,
CAV2, XRCC2, ICOS, SH3D19, ICAM4, MATR3, TSGA10IP, TEX38, GSK3B, KLF4, NEUROD2, MAP3K6, AGBL3, MED13L, LCN8, CIC, TBL3, TMBIM6, METTL25B, CENPT, SLC38A5, CDHR2, CKAP2, GJA3, SOFU1,
SLC30A1, GSG1L, RSPH4A, OPN1SW, MED30, CERS6, OLFML3, TRIM11, PIGB, TOGARAM2, OR5AR1, SLC6A18, RNF180, ADRB1, DLGAP1, HS2ST1, VSIG2, ZNF335, LILRA5, NEUROG3, MYCL, OAF, ZNF287, PCED1A, H2AC25,
CCDC39, ARL13B, ARSI, DNMT1, IL23A, SLC22A1, ZNF281, TIGD3, CES3, SLC7A11, BCL7A, FOSB, HRH3, ZC4H2, TSEN15, GEN1, RHOT2, PRKCQ, SEC13, GLI3, CREM, KCNIP3, NONO, SLC25A41, ZIC2,
ORAI3, MINDY2, ANGEL1, SLC15A2, PFN4, LRP1, CDCP2, TET3, MED13, HMG20A, IRX6, MALT1, POLE, ZNF638, PIWIL2, MPV17L2, ZGPAT, SEBOX, IL12B, CIDEA, SYT14, MAN2C1, BRMS1, BTN2A2, MYLIP,
RRAGD, RPP25L, CMTM2, ERBB3, TIMP4, MSC, RPSA, MAP10, CNTROB, AVEN, TRIM35, AZGP1, DUS3L, ARSB, C11orf65, ETS2, SPPL3, SORCS3, TSNAXIP1, SEC61A1, POLR1G, HHEX, RNASEK, TUBGCP2, KRTDAP,
CD200R1L, SAMD14, WWTR1, IL12RB2, PHC1, SENP6, MPIG6B, MGA, CHTF8, NTMT1, E2F5, CNIH4, EFNB1, HEY2, PABIR1, ITPRID1, TECRL, TMEM116, ZCCHC8, TRIM17, SDK1, PPP1R26, MINAR2, FIRRM, BLK,
EPS8L1, ARHGAP33, BGN, ECE1, NTSR2, CDK5R2, BST1, PAWR, AMMECR1L, TAOK1, NDUFA5, IL17RA, MMP12, MAZ, RAC1, ZC3H12A, CFAP69, BLNK, EED, TRMT10C, INHBA, MSR1, MAP3K9, SPTLC3, GMPR2,
AADAT, RASSF9, RAD21, SEMA6B, NUDT3, CCDC60, YBEY, RFC2, EXOC3, KY, NGF, SPATA2L, N4BP2, NNAT, RPL22, AP1M2, MFNG, CTBS, TWF1, FBH1, NFKBID, PPP1R3C, LSM1, FMO2, THRAP3,
PARP6, TRANK1, SDHAF2, LY6E, CASK, PPP6R2, NGEF, FBXL20, PLCL2, SH3GL2, ZNF605, SCP2, CTSA, FKBP1A, KCNJ1, SHISA7, MACROH2A1, STK17B, SCN5A, GALNT2, RNF145, ARHGEF26, C1QA, RICTOR, KCNJ9,
USF2, PDZRN4, ARK2N, HDGFL3, PKD2, ZSWIM3, RRP7A, PRR14L, BCL2L14, WNT5B, MAT2A, IGSF1, BBS9, TMEM86B, BPTF
